Organism: Homo sapiens
Source: Probes & Drugs

Targets (16):
- GABRA5 (gamma-aminobutyric acid type A receptor subunit alpha5): biochemical pActivity 9.06
- GABRD (gamma-aminobutyric acid type A receptor subunit delta): biochemical pActivity 9.06
- GABRA2 (gamma-aminobutyric acid type A receptor subunit alpha2): biochemical pActivity 9.06
- GABRG3 (gamma-aminobutyric acid type A receptor subunit gamma3): biochemical pActivity 9.06
- GABRG2 (gamma-aminobutyric acid type A receptor subunit gamma2): biochemical pActivity 9.06
- GABRG1 (gamma-aminobutyric acid type A receptor subunit gamma1): biochemical pActivity 9.06
- GABRA6 (gamma-aminobutyric acid type A receptor subunit alpha6): biochemical pActivity 9.06
- GABRB1 (gamma-aminobutyric acid type A receptor subunit beta1): biochemical pActivity 9.06
- GABRA4 (gamma-aminobutyric acid type A receptor subunit alpha4): biochemical pActivity 9.06
- GABRA1 (gamma-aminobutyric acid type A receptor subunit alpha1): biochemical pActivity 9.06
- GABRQ (gamma-aminobutyric acid type A receptor subunit theta): biochemical pActivity 9.06
- GABRA3 (gamma-aminobutyric acid type A receptor subunit alpha3): biochemical pActivity 9.06
- GABRP (gamma-aminobutyric acid type A receptor subunit pi): biochemical pActivity 9.06
- GABRE (gamma-aminobutyric acid type A receptor subunit epsilon): biochemical pActivity 9.06
- GABRB3 (gamma-aminobutyric acid type A receptor subunit beta3): biochemical pActivity 9.06
- GABRB2 (gamma-aminobutyric acid type A receptor subunit beta2): biochemical pActivity 9.06

Compound: U-89267
